Organism: Homo sapiens
Source: Harmonizome dataset GO Biological Process Annotations 2025
Set type: biological process
Association: gene-biological process associations from curated gene annotations
Measurement: association by literature curation

Genes (20):
ALS2 ARF6 ARHGAP17 ARHGAP24 ARHGAP44 AUTS2 CADM4 CDKL5 GABARAP KBTBD6 KBTBD7 OGT PIK3CB PIK3CG RASGRF1 RTN4 SH3BP1 STMN3 TEK TNS3

Gene list: regulation of Rac protein signal transduction
Any process that modulates the frequency, rate or extent of Rac protein signal transduction. (Gene Ontology, GO_0035020)
Link: http://amigo.geneontology.org/amigo/term/GO:0035020
